# larval lymph gland hemocyte differentiation (GO:0035168)

Organism: Drosophila melanogaster
Source: FlyEnrichr library GO Biological Process GeneRIF
Set type: genes linked to the term through PubMed papers that mention both

Genes (11):
- Arf1 (ADP ribosylation factor 1)
- asrij (asrij)
- dpp (decapentaplegic)
- et (eye transformer)
- heix (heixuedian)
- His2Av (Histone H2A variant)
- htl (heartless)
- kn (knot)
- Pvr (PDGF- and VEGF-receptor related)
- ush (u-shaped)
- Zfrp8 (Zinc finger protein RP-8)
